Ribose iModulon
Escherichia coli K-12 MG1655, iModulonDB, dataset modulome

Regulator: dsrA+Crp+RbsR
Function: Ribose transport and catabolism
Category: Carbon Metabolism
Overlap with the known regulon: precision 100%, recall 83%
Method: independent component analysis of an RNA expression compendium
Expression variance explained: 0.24%

Member genes:
- rbsD (b3748): D-ribose pyranase [Carbohydrate transport and metabolism]
- rbsA (b3749): ribose ABC transporter ATP binding subunit [Inorganic ion transport and metabolism]
- rbsC (b3750): ribose ABC transporter membrane subunit [Carbohydrate transport and metabolism]
- rbsB (b3751): ribose ABC transporter periplasmic binding protein [Carbohydrate transport and metabolism]
- rbsK (b3752): ribokinase [Nucleotide transport and metabolism]
